ammonium transmembrane transport
Candida dubliniensis CD36, Gene Ontology annotations

The process in which ammonium is transported across a membrane. Ammonium is the cation NH4+.

Identifier: GO:0072488
Synonyms: ammonium membrane transport
Parent terms: is a transmembrane transport; is a nitrogen compound transport
Aspect: biological process
Evidence codes: IEA electronic annotation

Genes annotated directly (2):
- CD36_06750 (uncharacterized protein): acts upstream of or within, IEA
- CD36_40200 (ammonium transporter): acts upstream of or within, IEA
